# IMR-5

Organism: Homo sapiens
Source: Harmonizome dataset Sanger Dependency Map Cancer Cell Line Proteomics
Set type: cell line
Association: gene-cell line associations by differential expression of genes across cell lines
Measurement: protein expression by mass spectrometry

cell line derived from Neuroblastoma Metastasis (Cell Model Passports, SIDM01206)

Higher abundance (97):
ALYREF ANP32E ANTXR1 ASPSCR1 ASS1 ATG16L1 BARHL1 BTF3L4 C12orf57 C5orf22 CAPNS2 CBX1 CBX8 CCDC43 CCT3 CDKN2C CEP170 CHAMP1 CKS1B COA7 COQ6 CXCL11 DCAF7 DDX1 DDX42
DECR2 DNAJA1 EDC3 ELAVL2 ENAH FLAD1 FN3K FOXK2 GKAP1 GPATCH4 HDGF HNRNPA0 HSD17B11 IGF2BP1 INVS IRGQ KIF21A KPNA2 KPNA7 KPNB1 KTI12 LAMC2 LDB1 LMO4 LOC646034
LRRC40 LSM6 MAP1A MARK3 MAT2B MATN2 MCMBP MED6 MET MORC2 MSTO1 NBAS NME1 NUP43 PAPSS2 PFAS PNO1 POGZ POLR2L PPIL4 PPP2R5E PRCC PSME3 RBM8A RNF2
RPRD2 SAP30BP SATB1 SKP2 SMYD3 SSBP3 STIM1 SUMO2 TBCD TCF12 THOC6 TIMELESS TIPIN TLE3 TTC4 UBE2O UBE2Q1 UBE2S UBE2T UCK2 ZFAND6 ZNF428

Lower abundance (99):
IGFBP3, GNAI2, MRTO4, ATAD3A, SNAP23, DHRS4, SDHB, ESYT1, UFL1, DHRS7, NPC1, PTPRZ1, B2M, LGALS1, ITGAV, S100A6, TMEM109, YIPF4, OXLD1, DPH2, CAPZA2, LDB3, TDRD5, TRIM21, SEC61B,
JUND, TACC2, ATAD3B, SERPIND1, LYSMD2, ARHGAP36, NUP153, TPBG, NHERF2, PAWR, GLTP, TOMM5, SUPT4H1, RPN2, EGFR, MRM1, EHBP1L1, VMA22, DDRGK1, SPARC, RRP8, GPR82, MT-CO2, ABHD14B, NFS1,
TEX2, COTL1, SSR1, NME3, CAPZB, SUCLG2, MUL1, COL5A1, EDN3, PTPMT1, GOLGA7, ABHD16A, EPHX1, MYH9, CYFIP1, CTNNA2, EFHD2, TMEM115, PEX14, GSTT1, COX7A2, RND3, INSM1, SEZ6, COX16,
WDPCP, NCLN, CAPN7, DDOST, PCYOX1, RRAS2, SPATS2L, RDH11, BCS1L, STK32C, TAGLN2, ZDHHC20, ACAT1, LRRC4B, CDKAL1, SLC12A2, IDH3A, DNAJB14, TAS2R13, SARS2, EHD4, L2HGDH, PIGX, COX4I1

Link: https://cellmodelpassports.sanger.ac.uk/passports/SIDM01206
